# odontoblast differentiation

Organism: Sus scrofa
Source: Gene Ontology annotations
Aspect: biological process
Evidence codes: IEA electronic annotation; ISS sequence or structural similarity

The process in which a relatively unspecialized cell of neural crest origin acquires the specialized features of an odontoblast, a cell on the outer surface of the dental pulp whose biological function is the creation of dentin.

Genes annotated directly (3):
- TGFB1 (transforming growth factor beta 1): involved in, ISS; IEA
- SMAD2 (SMAD family member 2): involved in, IEA
- DLX3 (distal-less homeobox 3): involved in, IEA

Identifier: GO:0071895
Parent terms: is a neuroepithelial cell differentiation
